# negative regulation of MAP kinase activity

Organism: Homo sapiens
Source: Harmonizome dataset GO Biological Process Annotations 2023
Set type: biological process
Association: gene-biological process associations from curated gene annotations
Measurement: association by literature curation

Any process that stops, prevents, or reduces the frequency, rate or extent of MAP kinase activity. (Gene Ontology, GO_0043407)

Genes (52):
AGT, LAX1, CBLC, DUSP1, PDCD4, RGS14, SH2B3, BMP4, NF1, DUSP10, PTPN22, UCHL1, MAPK8IP1, GSTP1, SPRY3, IRAK3, SMPD1, BMP7, PPARG, ADIPOQ, LYN, IL1B, SPRY2, PAQR3, PRKCD,
ZNF675, HIPK3, CDK5RAP3, STK38, GBA1, ANKS1B, DNAJA1, PTPN1, PIK3CB, CAV3, DUSP16, DUSP7, BMP2, CD300A, SERPINB3, INPP5K, RGS2, DEFB114, PTPRJ, DAB2IP, NPPA, SORL1, SPRY1, SPRY4, APOE,
DUSP19, HYAL2

Link: http://amigo.geneontology.org/amigo/term/GO_0043407
